Organism: Mus musculus
Source: MSigDB 2026.2.Mm, GO molecular function

Members (16):
- Mfsd4b5
- Slc23a1 (solute carrier family 23 (nucleobase transporters), member 1)
- Slc23a2 (solute carrier family 23 (nucleobase transporters), member 2)
- Slc2a4 (solute carrier family 2 (facilitated glucose transporter), member 4)
- Slc45a1 (solute carrier family 45, member 1)
- Slc45a2 (solute carrier family 45, member 2)
- Slc45a3 (solute carrier family 45, member 3)
- Slc45a4 (solute carrier family 45, member 4)
- Slc5a1 (solute carrier family 5 (sodium/glucose cotransporter), member 1)
- Slc5a10 (solute carrier family 5 (sodium/glucose cotransporter), member 10)
- Slc5a11 (solute carrier family 5 (sodium/glucose cotransporter), member 11)
- Slc5a2 (solute carrier family 5 (sodium/glucose cotransporter), member 2)
- Slc5a3 (solute carrier family 5 (inositol transporters), member 3)
- Slc5a4a (solute carrier family 5, member 4a)
- Slc5a4b (solute carrier family 5 (neutral amino acid transporters, system A), member 4b)
- Slc5a9 (solute carrier family 5 (sodium/glucose cotransporter), member 9)

Set: GOMF_CARBOHYDRATE_MONOATOMIC_CATION_SYMPORTER_ACTIVITY
carbohydrate:monoatomic cation symporter activity
Exact source: GO:0005402
